Organism: Homo sapiens
Source: Enrichr library Elsevier Pathway Collection
Set type: genes taking part in a curated pathway
Resource: http://www.transgene.ru/disease-pathways/

Genes (10):
SLC5A1 PRKCB SLC2A5 LCT SI PLCB2 TAS1R2 MGAM SLC2A2 TAS1R3

Gene set: MGAM Inhibitors
